Organism: Homo sapiens
Source: Enrichr library Rummagene kinases
Set type: gene sets mined from supplementary tables of open-access papers
Resource: https://rummagene.com/

Genes (120):
RPS6KA3, CHEK1, IKBKB, MAPK12, PTK2B, BRAF, METAP2, PXN, RB1, EPHA2, CHEK2, TSC2, TAB2, JAK2, CDH1, MAP2K2, BBC3, SMAD1, MAPK13, FOXO3, RELA, CHRNA2, CTNNA1, ESR1, PIK3C3,
IRAK1, EZR, MAP2K4, ZAP70, HSPB1, STK4, PDGFRA, MASP1, RAD21, GSK3B, RPS6KA1, PTEN, TBK1, SRC, TCF7L1, CTNNB1, SMAD3, GAB1, MTOR, CFL1, STK24, FGFR4, JUN, PRKAA2, PPP1R8,
AKT2, IRS1, RACK1, STAT1, MAPK8, CD44, RPS6, EGFR, NCOA3, MKI67, MSH2, CBL, MAP2K1, KRAS, TNK2, TOP2A, AKT3, HRAS, MAPK14, PTPN1, ABL1, ROCK1, SYK, PRKAA1, MET,
RPS6KA5, STAT3, PRKDC, TCF7L2, GATA3, FN1, EIF4EBP1, GSK3A, AKT1, CSNK1A1, DARS1, TPTEP2-CSNK1E, YAP1, TP53, CRKL, RAD50, PARP1, STK11, JUNB, ERBB2, EEF2K, CAMK1, FECH, PIK3CB, TYK2,
SMAD2, CFL2, RELB, NRAS, CSNK1E, EDNRA, MAPK3, ERBB3, PLCG1, MELK, FLT1, PGR, RPS6KB1, PTK2, ROCK2, H2AX, EIF4B, MAPK1, MAP3K3, MAPK11

Set: PMC4700448-srep18517-s8.xls-IR-Gene INSR
Study: PMC4700448
